Set1C/COMPASS complex
Homo sapiens, Enrichr library Jensen COMPARTMENTS

Set type: proteins located in a subcellular compartment
Resource: http://compartments.jensenlab.org/

Genes (10):
SETD1A WDR82 DYDC1 SETD1B ASH2L RBBP5 DPY30 WDR5 DYDC2 HCFC1
